Organism: Homo sapiens
Source: Human Phenotype Ontology gene annotations

Genes with this phenotype in their diseases (5):
- COL12A1 (collagen type XII alpha 1 chain): Ullrich congenital muscular dystrophy (ORPHA:75840, very frequent)
- COL6A1 (collagen type VI alpha 1 chain): Ullrich congenital muscular dystrophy 1A (OMIM:254090); Ullrich congenital muscular dystrophy (ORPHA:75840, very frequent)
- COL6A2 (collagen type VI alpha 2 chain): Ullrich congenital muscular dystrophy (ORPHA:75840, very frequent)
- COL6A3 (collagen type VI alpha 3 chain): Ullrich congenital muscular dystrophy (ORPHA:75840, very frequent)
- COMP (cartilage oligomeric matrix protein): Pseudoachondroplasia (ORPHA:750, frequent)

Phenotype: Increased laxity of fingers
Identifier: HP:0006149
Parent terms: is a Finger joint hypermobility
